# SFXN3

Organism: Homo sapiens
Source: miEAA, miRTarBase mature

microRNAs (18):
- hsa-miR-181c-3p
- hsa-miR-1827
- hsa-miR-1910-3p
- hsa-miR-2467-3p
- hsa-miR-3612
- hsa-miR-377-5p
- hsa-miR-4257
- hsa-miR-455-3p
- hsa-miR-4695-5p
- hsa-miR-6086
- hsa-miR-6499-3p
- hsa-miR-650
- hsa-miR-6511a-5p
- hsa-miR-6516-5p
- hsa-miR-665
- hsa-miR-6807-5p
- hsa-miR-6840-3p
- hsa-miR-767-5p
